Gene list: TRA2B
Species: Homo sapiens
Database: Enrichr library huMAP
Set type: proteins that physically interact with the named protein or belong to its complex
Resource: http://proteincomplexes.org/

Genes (15):
- SNRNP70 (small nuclear ribonucleoprotein U1 subunit 70)
- SRSF5 (serine and arginine rich splicing factor 5)
- SRSF3 (serine and arginine rich splicing factor 3)
- SRRM2 (serine/arginine repetitive matrix 2)
- PNN (pinin, desmosome associated protein)
- RBM39 (RNA binding motif protein 39)
- DDX46 (DEAD-box helicase 46)
- SRSF6 (serine and arginine rich splicing factor 6)
- THRAP3 (thyroid hormone receptor associated protein 3)
- SRSF11 (serine and arginine rich splicing factor 11)
- ACIN1 (apoptotic chromatin condensation inducer 1)
- TRIM28 (tripartite motif containing 28)
- PPIG (peptidylprolyl isomerase G)
- LUC7L3 (LUC7 like 3 pre-mRNA splicing factor)
- SRSF7 (serine and arginine rich splicing factor 7)
